Organism: Mus musculus
Source: miEAA, GO Annotations indirect mature

microRNAs (10):
mmu-miR-19b-3p, mmu-miR-301b-3p, mmu-miR-30e-5p, mmu-miR-136-5p, mmu-miR-340-5p, mmu-miR-9-5p, mmu-miR-17-5p, mmu-miR-34b-5p, mmu-miR-15a-5p, mmu-miR-1199-5p

microRNA set: SUMO polymer binding (GO:0032184)
